# myotube cell development

Organism: Canis lupus familiaris
Source: Gene Ontology annotations
Aspect: biological process
Evidence codes: IEA electronic annotation

The process aimed at the progression of a myotube cell over time, from initial commitment of the cell to a specific fate, to the fully functional differentiated cell. Myotubes are multinucleated cells that are formed when proliferating myoblasts exit the cell cycle, differentiate and fuse.

Genes annotated directly (1):
- MYOD1 (myogenic differentiation 1): involved in, IEA

Further genes annotated to more specific terms (10):
ANHX, CAV2, KLHL40, LMOD3, MYORG, PLEC, RYR1, SELENON, SIX1, TMEM182

Identifier: GO:0014904
Parent terms: is a striated muscle cell development; part of myotube differentiation
Child terms with annotated genes: myotube cell development involved in skeletal muscle regeneration (1); skeletal muscle fiber development (9)
